# EVX1 (even-skipped homeobox 1)

Organism: Homo sapiens
Source: ChEA3 tissue library, osteoblast
Content: genes co-expressed with the factor in samples of this tissue

Co-expressed genes (300):
PPP1R14BP3, RWDD4P2, RPS26P34, RPL18AP3, CKS1BP3, RP11-681N23.1, CTB-63M22.1, ASNSP4, HMGN2P23, RP11-481E4.1, EEF1A1P5, RP11-1012A1.4, SPTLC1P1, RP11-212D19.4, SNRPFP1, RP11-51F16.8, HMGN2P3, SKINT1L, AC243587.1, HMGN2P5, RP11-713H12.1, GS1-184P14.2, RPL3P4, RP3-437C15.1, SNRPEP4,
RHOT1P3, ATP5MGP2, RP11-85G20.2, RPS4XP20, AC024592.12, MTND2P9, RP11-761N21.2, RP11-402P6.12, AC104843.3, AC079922.2, RPL36AP39, LDHAP4, MTND5P11, GAPDHP70, RP11-436H11.1, EEF1A1P16, RP11-447L10.1, RPL36AP15, AC009302.2, NKX2-2, RPS20P24, FDX1P1, CTC-512J14.7, RP11-474G23.1, TCEA1P2,
JSRP1, RP11-234A1.1, CTD-2244C20.1, EEF1A1P11, GNRHR2P1, RPL6P27, RP3-507I15.1, RP11-430C1.2, MTATP6P1, AC009336.19, RPS16P9, RP11-334L9.1, RP11-231C14.4, RELN, RPS20P2, EIF4HP1, RP11-261C10.7, RPS20P22, RP1-317E23.6, PTMAP5, CYTIP, KRT18P10, CTD-2342I9.1, AC022210.2, RP11-544O24.2,
RP1-179P9.3, ITGB1P1, NUS1P1, NPIPA7, SRP9P1, RPL23AP59, NDUFC2-KCTD14, RPS26P28, SPDYE5, RP11-166B2.1, CTD-3074O7.11, MBD2, ATXN2, LLNLF-176F2.1, CTD-2369P2.12, RPS2P48, NPIPB3, RPS4XP11, RP11-244H3.4, BARX1, MTCO1P18, LDHAP7, ATP6V1G2-DDX39B, RPL12P32, SLC7A13,
RP11-269C4.1, RP11-141P6.1, EIF3IP1, HNRNPA1P42, UQCRHL, AC104634.3, RP11-566K11.2, MTND2P28, BNIP3P1, AC006011.4, RAC2, POTEKP, RP11-756P10.3, RPS26P6, HNRNPA1P52, RP11-347C12.1, SNX19P3, TIMCCP1, RP11-819M15.2, RP11-651P23.4, AC003006.7, RP11-104D3.2, RPS4XP22, RPS26P11, NFIC,
RP11-193H5.2, IL7R, AC006486.9, RP11-507E23.1, KRTAP1-5, RPL12P38, NBEAL1, RPSAP46, AC005229.5, MTCO3P18, AC096582.9, MTND5P13, LSM12P1, GOLGA8T, TERF1P4, FGF7P1, RPS4XP8, EIF4BP9, FTH1P16, MTND4P21, TNRC18P2, MYPN, RP11-330L19.1, RP11-274B21.2, MTRNR2L7,
NPIPB11, RP11-15H20.2, RP11-641D5.1, RP11-629P16.1, MRGPRG, FAHD2P1, FRG2LP, HMGN1P19, MAPK6P2, MTND3P17, MTRF1LP2, NUS1P4, RP3-481A17.1, RP11-665C16.9, IGKV1OR-3, RP11-137F15.1, SPDYE6, BMS1P15, AC009502.1, HOXD4, ANO3, CTB-187L3.1, RP11-67H24.1, TYW1, RP11-255I10.1,
RP11-420O16.2, RPS26P15, AC009487.6, RP11-164C12.1, ABCC11, TECRP1, RP5-961K14.2, RP11-598P20.5, CALM3, AC073072.7, GOLGA6L11P, MTCYBP18, CTD-3148I10.9, CITED2, PFN1P1, OR51J1, ZDHHC20P1, EEF1A1P13, RP11-534L6.3, UBE2V1P5, CES1P1, PROX1, EEF1A1P34, AP000275.64, RP11-272G22.3,
RP11-504E21.1, DUXAP6, AC098817.5, CTD-2014N11.1, E2F6P2, MTND1P27, OR4F2P, RP11-197O8.1, MTND5P12, HOXA7, YBX1P10, SDHDP2, RP11-757O6.4, RP11-5O23.1, LAPTM4BP2, RPL12P4, MTATP6P24, RP11-555K2.2, UBQLN4P1, EEF1A1P25, HVCN1, MTND4P12, RP11-307L3.2, ENSAP2, AC092642.1,
NPM1P21, RP11-68I18.2, RPL10AP5, HMGN2P7, CTB-50L17.2, AP000619.6, RPL26P31, AQP7P1, NBPF7P, RP11-158C21.3, HMGB1P9, RP11-1046B16.1, FEM1AP1, PSMD12P1, KLHL2P1, RP11-324J13.1, CTD-2014B16.2, HOXA9, UBAP2L, DGKB, NPIPA2, RPL36AP21, MTND2P29, RP11-78H18.2, SNRPCP14,
VDAC1P9, RP11-101E5.7, AC025750.5, NIFKP2, ARHGEF34P, MORF4, RP5-854E16.2, MTCYBP16, ZBTB8OSP2, RP11-231C18.3, HOXD8, SCUBE3, ILF2P2, RP11-112N23.1, YY1AP1, RP11-259P15.3, OLA1P1, MTND2P16, CYCSP1, RP11-288G3.3, CTAGE9, HMGN2P38, DCP1B, NPM1P18, RPL23AP12,
SLC25A20P1, PRELID3BP5, NPM1P5, KB-226F1.4, GAPDHP71, RP11-445P17.5, RPL23AP58, LDHAP5, THAP12P3, HK2P1, RPL36AP55, ACTG1P14, BMS1P12, RPL23P4, RP11-377D9.1, AC072061.2, ACTG1P11, ACTG1P2, AC023283.1, FTH1P15, UBE2V1, CH17-296N19.1, GAPDHP63, AGAP12P, CUL4B
